Organism: Homo sapiens
Source: Harmonizome dataset GO Biological Process Annotations 2025
Set type: biological process
Association: gene-biological process associations from curated gene annotations
Measurement: association by literature curation

Genes (14):
SERPINA10, SPINK13, HVCN1, PRSS37, ZP4, ZP3, ZP2, GLRA1, PLCB1, CACNA1H, FAM170B, CCDC87, IQCF1, PLA2G10

Gene set: regulation of acrosome reaction
Any process that modulates the frequency, rate or extent of the acrosome reaction. (Gene Ontology, GO_0060046)
Link: http://amigo.geneontology.org/amigo/term/GO:0060046
